# Dysphagia (part 1 of 2)

Organism: Homo sapiens
Source: Human Phenotype Ontology gene annotations

Difficulty in swallowing.

Genes with this phenotype in their diseases (569):
- CTNNB1: severe intellectual disability-progressive spastic diplegia syndrome (OMIM:615075, 1/4)
- MYH8: trismus-pseudocamptodactyly syndrome (OMIM:158300)
- PDP1 (pyruvate dehydrogenase phosphatase catalytic subunit 1): pyruvate dehydrogenase phosphatase deficiency (OMIM:608782)
- KAT6B (lysine acetyltransferase 6B): genitopatellar syndrome (OMIM:606170)
- GOSR2: muscular dystrophy, congenital, with or without seizures (OMIM:620166, 1/2)
- STXBP1: 9q33.3q34.11 microdeletion syndrome (ORPHA:495818, very frequent)
- NPC2: Niemann-Pick disease, type C2 (OMIM:607625)
- POLG2: Autosomal dominant progressive external ophthalmoplegia (ORPHA:254892, occasional)
- MACF1: lissencephaly 9 with complex brainstem malformation (OMIM:618325); Posterior-predominant lissencephaly-broad flat pons and medulla-midline crossing defects syndrome (ORPHA:572013, frequent)
- NDUFS1: mitochondrial complex I deficiency, nuclear type 5 (OMIM:618226)
- DLL1: Midline interhemispheric variant of holoprosencephaly (ORPHA:93926, frequent); Lobar holoprosencephaly (ORPHA:93924, occasional); Alobar holoprosencephaly (ORPHA:93925, frequent); 2 more
- RNU2-2: developmental and epileptic encephalopathy 119 (OMIM:621304, 1/1)
- GNAO1: Early infantile developmental and epileptic encephalopathy (ORPHA:1934, frequent); neurodevelopmental disorder with involuntary movements (OMIM:617493)
- MGME1: Progressive external ophthalmoplegia-myopathy-emaciation syndrome (ORPHA:352447, frequent)
- COL4A5: X-linked Alport syndrome-diffuse leiomyomatosis (ORPHA:1018, very frequent)
- CLN8: Northern epilepsy (ORPHA:1947, occasional)
- CARMIL2: severe combined immunodeficiency due to CARMIL2 deficiency (OMIM:618131, 5/7)
- SLC52A2: Brown-Vialetto-van Laere syndrome 2 (OMIM:614707, occasional)
- TNPO3: autosomal dominant limb-girdle muscular dystrophy type 1F (OMIM:608423, 12/32)
- OCA2: Angelman syndrome due to maternal 15q11q13 deletion (ORPHA:98794, occasional)
- ATP2B3: X-linked progressive cerebellar ataxia (OMIM:302500, 1/2)
- ATP7A: Occipital horn syndrome (ORPHA:198, frequent)
- CCN2: Limited cutaneous systemic sclerosis (ORPHA:220402, frequent); Diffuse cutaneous systemic sclerosis (ORPHA:220393, frequent)
- DAB1: spinocerebellar ataxia type 37 (OMIM:615945, occasional)
- DMPK: myotonic dystrophy type 1 (OMIM:160900); Congenital-onset Steinert myotonic dystrophy (ORPHA:589821, occasional)
- MT-ND1: Mitochondrial DNA-associated Leigh syndrome (ORPHA:255210, occasional)
- LMX1B: 9q33.3q34.11 microdeletion syndrome (ORPHA:495818, very frequent)
- DGUOK: autosomal recessive progressive external ophthalmoplegia with mitochondrial DNA deletions 4 (OMIM:617070, 3/6); Adult-onset multiple mitochondrial DNA deletion syndrome due to DGUOK deficiency (ORPHA:329314, frequent)
- SNF8: developmental and epileptic encephalopathy 115 (OMIM:620783, 4/4)
- IKZF1: Stevens-Johnson syndrome (ORPHA:36426, frequent)
- STIL: Midline interhemispheric variant of holoprosencephaly (ORPHA:93926, frequent); Lobar holoprosencephaly (ORPHA:93924, occasional); Alobar holoprosencephaly (ORPHA:93925, frequent); 2 more
- LAMA2: Laminin subunit alpha 2-related congenital muscular dystrophy (ORPHA:258, occasional)
- TBP (TATA-box binding protein): late-onset Parkinson disease (OMIM:168600); spinocerebellar ataxia type 17 (OMIM:607136)
- SPEN: 1p36 deletion syndrome (ORPHA:1606, frequent); Radio-Tartaglia syndrome (OMIM:619312, 3/32)
- TRMT2B: Juvenile amyotrophic lateral sclerosis (ORPHA:300605, occasional)
- ZIC2: Midline interhemispheric variant of holoprosencephaly (ORPHA:93926, frequent); Lobar holoprosencephaly (ORPHA:93924, occasional); Alobar holoprosencephaly (ORPHA:93925, frequent); 2 more
- MAP3K20: Congenital fiber-type disproportion myopathy (ORPHA:2020, frequent)
- BRAF: Noonan syndrome 7 (OMIM:613706)
- FBXO7: Parkinsonian-pyramidal syndrome (ORPHA:171695, frequent)
- COL4A6: X-linked Alport syndrome-diffuse leiomyomatosis (ORPHA:1018, very frequent)
- HTT: Lopes-Maciel-Rodan syndrome (OMIM:617435)
- CHCHD10: frontotemporal dementia and/or amyotrophic lateral sclerosis 2 (OMIM:615911, 6/8); Frontotemporal dementia with motor neuron disease (ORPHA:275872, frequent); Amyotrophic lateral sclerosis (ORPHA:803, frequent); 1 more
- GNS: mucopolysaccharidosis type 3D (OMIM:252940, 2/3)
- SETBP1: Schinzel-Giedion syndrome (ORPHA:798, very rare)
- FOXH1: Midline interhemispheric variant of holoprosencephaly (ORPHA:93926, frequent); Lobar holoprosencephaly (ORPHA:93924, occasional); Alobar holoprosencephaly (ORPHA:93925, frequent); 2 more
- CTNS: nephropathic cystinosis (OMIM:219800)
- SYNJ1: early-onset Parkinson disease 20 (OMIM:615530, 2/2)
- NF2: Full NF2-related schwannomatosis (ORPHA:637, occasional)
- ACTA1: congenital myopathy 2a, typical, autosomal dominant (OMIM:161800); congenital myopathy 2B (OMIM:620265, 6/7); Intermediate nemaline myopathy (ORPHA:171433, frequent); 3 more
- SLC9A6: Christianson syndrome (ORPHA:85278, frequent); Christianson syndrome (OMIM:300243, 5/11); X-linked female-restricted neurodegenerative disorder with Parkinsonism and cognitive impairment (OMIM:301142, 1/2)
- CFAP410: Amyotrophic lateral sclerosis (ORPHA:803, frequent)
- TPM2: congenital myopathy 23 (OMIM:609285, 1/8); Congenital fiber-type disproportion myopathy (ORPHA:2020, frequent)
- HLA-DQB1: Idiopathic achalasia (ORPHA:930, very frequent)
- TUBA4A: spastic ataxia 11, autosomal dominant (OMIM:621226, 1/12)
- PSAP: metachromatic leukodystrophy due to saposin B deficiency (OMIM:249900)
- PYROXD1: myofibrillar myopathy 8 (OMIM:617258, 7/9)
- MT-TT: late-onset Parkinson disease (OMIM:168600)
- PSEN1: Alzheimer disease 3 (OMIM:607822)
- VAC14: striatonigral degeneration, childhood-onset (OMIM:617054)
- NKX2-5: Thyroid ectopia (ORPHA:95712, occasional)
- SEMA3E: CHARGE syndrome (ORPHA:138, frequent)
- VPS35: Hereditary late-onset Parkinson disease (ORPHA:411602, frequent)
- RHBDF2: Palmoplantar keratoderma-esophageal carcinoma syndrome (ORPHA:2198, frequent)
- SLC1A4 (solute carrier family 1 member 4): Spastic tetraplegia-thin corpus callosum-progressive postnatal microcephaly syndrome (ORPHA:447997, frequent)
- PLA2G6: PLA2G6-related neurodegeneration, adult-onset (ORPHA:199351, frequent); neurodegeneration with brain iron accumulation 2B (OMIM:610217)
- CSPP1 (centrosome and spindle pole associated protein 1): Joubert syndrome 21 (OMIM:615636, 1/19)
- HSD17B10: HSD10 disease, infantile type (ORPHA:391428, occasional)
- PRPS1: Arts syndrome (OMIM:301835)
- CDON: Midline interhemispheric variant of holoprosencephaly (ORPHA:93926, frequent); Lobar holoprosencephaly (ORPHA:93924, occasional); Alobar holoprosencephaly (ORPHA:93925, frequent); 2 more
- GAS1: Midline interhemispheric variant of holoprosencephaly (ORPHA:93926, frequent); Lobar holoprosencephaly (ORPHA:93924, occasional); Alobar holoprosencephaly (ORPHA:93925, frequent); 2 more
- LIFR: Stüve-Wiedemann syndrome 1 (OMIM:601559)
- GNB1: intellectual developmental disorder, autosomal dominant 42 (OMIM:616973, 2/13)
- ARX: Early infantile developmental and epileptic encephalopathy (ORPHA:1934, frequent); developmental and epileptic encephalopathy, 1 (OMIM:308350)
- HPDL: spastic paraplegia 83, autosomal recessive (OMIM:619027, 1/5)
- SELENON (selenoprotein N): Congenital fiber-type disproportion myopathy (ORPHA:2020, frequent)
- SYT14: Autosomal recessive cerebellar ataxia-psychomotor delay syndrome (ORPHA:284271, frequent); autosomal recessive spinocerebellar ataxia 11 (OMIM:614229, occasional)
- PRDX3: spinocerebellar ataxia, autosomal recessive 32 (OMIM:619862, 4/5)
- ATXN10: spinocerebellar ataxia type 10 (OMIM:603516)
- MFF: MFF-related encephalopathy due to mitochondrial and peroxisomal fission defect (ORPHA:485421, frequent); encephalopathy due to defective mitochondrial and peroxisomal fission 2 (OMIM:617086, 3/3)
- MPZ: Charcot-Marie-Tooth disease type 2J (OMIM:607736)
- POLR1A: acrofacial dysostosis Cincinnati type (OMIM:616462, 1/1)
- RELN: Lissencephaly syndrome, Norman-Roberts type (ORPHA:89844, occasional)
- BCL11A: 2p15p16.1 microdeletion syndrome (ORPHA:261349, occasional)
- LMOD3: Severe congenital nemaline myopathy (ORPHA:171430, frequent)
- SETX: Spinocerebellar ataxia with axonal neuropathy type 2 (ORPHA:64753, occasional); spinocerebellar ataxia, autosomal recessive, with axonal neuropathy 2 (OMIM:606002, 10/10)
- CILK1: Cranioectodermal dysplasia 6 (OMIM:621337, 1/1)
- GLB1: GM1 gangliosidosis type 2 (OMIM:230600, 1/1)
- CCNF (cyclin F): Amyotrophic lateral sclerosis (ORPHA:803, frequent)
- MT-TL1: Mitochondrial DNA-associated Leigh syndrome (ORPHA:255210, occasional); Kearns-Sayre syndrome (ORPHA:480, occasional)
- NOS1: Idiopathic achalasia (ORPHA:930, very frequent)
- PDE8B: Autosomal dominant striatal neurodegeneration (ORPHA:228169, frequent)
- GBA1: Gaucher disease type 2 (ORPHA:77260, very frequent); Gaucher disease type II (OMIM:230900, 1/2); late-onset Parkinson disease (OMIM:168600); 2 more
- NAA60: Bilateral striopallidodentate calcinosis (ORPHA:1980, occasional); basal ganglia calcification, idiopathic, 9, autosomal recessive (OMIM:620786, 2/10)
- AFG3L2: Early-onset spastic ataxia-myoclonic epilepsy-neuropathy syndrome (ORPHA:313772, frequent); spastic ataxia 5 (OMIM:614487, 2/2)
- MYO1H: central hypoventilation syndrome, congenital, 2, and autonomic dysfunction (OMIM:619482, 3/3)
- HIVEP2: intellectual developmental disorder, autosomal dominant 43 (OMIM:616977, 1/1)
- GCDH (glutaryl-CoA dehydrogenase): Glutaryl-CoA dehydrogenase deficiency (ORPHA:25, frequent)
- NOP56: spinocerebellar ataxia type 36 (OMIM:614153, 6/14); Spinocerebellar ataxia type 36 (ORPHA:276198, very rare)
- MRPS25: combined oxidative phosphorylation deficiency 50 (OMIM:619025, 1/1)
- TMEM63B: developmental and epileptic encephalopathy 118 (OMIM:621250, 11/11)
- PCNA (proliferating cell nuclear antigen): ataxia-telangiectasia-like disorder 2 (OMIM:615919)
- SCN4A: Paramyotonia congenita of Von Eulenburg (ORPHA:684, frequent); Myotonia permanens (ORPHA:99735, occasional); Acetazolamide-responsive myotonia (ORPHA:99736, occasional)
- BORCS8: neurodegeneration, infantile-onset, with optic atrophy and brain abnormalities (OMIM:620987, 2/4)
- SRPX2: Bilateral perisylvian polymicrogyria (ORPHA:98889, occasional)
- PEX1: peroxisome biogenesis disorder 1A (Zellweger) (OMIM:214100, 1/2)
- SACS: Autosomal recessive spastic ataxia of Charlevoix-Saguenay (ORPHA:98, occasional)
- MMP1: Autosomal recessive generalized dystrophic epidermolysis bullosa, severe form (ORPHA:79408, occasional)
- FXN: Friedreich ataxia (ORPHA:95, occasional)
- GTPBP2: Jaberi-Elahi syndrome (OMIM:617988, 12/15)
- ITGA7: Congenital fiber-type disproportion myopathy (ORPHA:2020, frequent)
- DAO: Amyotrophic lateral sclerosis (ORPHA:803, frequent)
- CCR6: Limited cutaneous systemic sclerosis (ORPHA:220402, frequent); Diffuse cutaneous systemic sclerosis (ORPHA:220393, frequent)
- UBE3A: Angelman syndrome due to maternal 15q11q13 deletion (ORPHA:98794, occasional); Angelman syndrome due to paternal uniparental disomy of chromosome 15 (ORPHA:98795, occasional); Angelman syndrome due to a point mutation (ORPHA:411511, occasional)
- ATXN2: late-onset Parkinson disease (OMIM:168600); spinocerebellar ataxia type 2 (OMIM:183090, 2/3); Amyotrophic lateral sclerosis (ORPHA:803, frequent)
- REEP1: Autosomal dominant spastic paraplegia type 31 (ORPHA:101011, occasional); hereditary spastic paraplegia 31 (OMIM:610250, occasional)
- GRM1 (glutamate metabotropic receptor 1): spinocerebellar ataxia 44 (OMIM:617691, 1/7)
- XRCC1: spinocerebellar ataxia, autosomal recessive 26 (OMIM:617633, 1/1)
- FRG1: facioscapulohumeral muscular dystrophy 1 (OMIM:158900, occasional)
- PDGFRA: Gastrointestinal stromal tumor (ORPHA:44890, frequent)
- NEUROD2: Early infantile developmental and epileptic encephalopathy (ORPHA:1934, frequent); developmental and epileptic encephalopathy, 72 (OMIM:618374, 1/2)
- CEP85L: Posterior-predominant lissencephaly-broad flat pons and medulla-midline crossing defects syndrome (ORPHA:572013, frequent)
- SPTLC2: Juvenile amyotrophic lateral sclerosis (ORPHA:300605, occasional)
- MUSK: congenital myasthenic syndrome 4C (OMIM:608931); congenital myasthenic syndrome 9 (OMIM:616325, 1/3)
- TTBK2: Spinocerebellar ataxia type 11 (ORPHA:98767, very frequent)
- SDHC: Carney-Stratakis syndrome (ORPHA:97286, frequent); Gastrointestinal stromal tumor (ORPHA:44890, frequent); gastrointestinal stromal tumor (OMIM:606764)
- FTL: Neuroferritinopathy (ORPHA:157846, frequent); neuroferritinopathy (OMIM:606159, 15/38)
- PRKRA: Dystonia 16 (ORPHA:210571, frequent); dystonia 16 (OMIM:612067)
- GNE: Juvenile amyotrophic lateral sclerosis (ORPHA:300605, occasional)
- COX18: mitochondrial complex IV deficiency nuclear type 25 (OMIM:621487, 1/1)
- MYMK: Carey-Fineman-Ziter syndrome 1 (OMIM:254940, 1/1)
- FLAD1: myopathy with abnormal lipid metabolism (OMIM:255100)
- EBF3: hypotonia, ataxia, and delayed development syndrome (OMIM:617330, 3/3)
- PANK2: pantothenate kinase-associated neurodegeneration (OMIM:234200, 5/14); Atypical pantothenate kinase-associated neurodegeneration (ORPHA:216873, occasional); Classic pantothenate kinase-associated neurodegeneration (ORPHA:216866, frequent)
- FA2H: Fatty acid hydroxylase-associated neurodegeneration (ORPHA:329308, very rare)
- KIF5A: myoclonus, intractable, neonatal (OMIM:617235, 2/2)
- TPP1: autosomal recessive spinocerebellar ataxia 7 (OMIM:609270, 1/6)
- MSX1 (msh homeobox 1): Cleft lip and alveolus (ORPHA:141291, occasional)
- OPTN: amyotrophic lateral sclerosis type 12 (OMIM:613435, 4/8); Amyotrophic lateral sclerosis (ORPHA:803, frequent)
- REV3L (REV3 like, DNA directed polymerase zeta catalytic subunit): Moebius syndrome (ORPHA:570, frequent)
- TOP3A: Autosomal recessive progressive external ophthalmoplegia (ORPHA:254886, frequent); progressive external ophthalmoplegia with mitochondrial DNA deletions, autosomal recessive 5 (OMIM:618098, 1/1)
- NDUFS3: mitochondrial complex I deficiency, nuclear type 8 (OMIM:618230)
- STUB1: Autosomal recessive cerebellar ataxia due to STUB1 deficiency (ORPHA:412057, occasional); spinocerebellar ataxia 48 (OMIM:618093, 10/17)
- WARS2: parkinsonism-dystonia 3, childhood-onset (OMIM:619738, 1/6); WARS2-related combined oxidative phosphorylation defect (ORPHA:572798, occasional)
- ATXN8OS: late-onset Parkinson disease (OMIM:168600); Spinocerebellar ataxia type 8 (ORPHA:98760, occasional); spinocerebellar ataxia type 8 (OMIM:608768)
- MT-ND2: Mitochondrial DNA-associated Leigh syndrome (ORPHA:255210, occasional)
- KLHL7: PERCHING syndrome (OMIM:617055, 5/5)
- KDM6B: neurodevelopmental disorder with coarse facies and mild distal skeletal abnormalities (OMIM:618505, 1/1)
- COLQ: Synaptic congenital myasthenic syndrome (ORPHA:98915, frequent); congenital myasthenic syndrome 5 (OMIM:603034)
- NDE1: Lissencephaly syndrome, Norman-Roberts type (ORPHA:89844, occasional)
- PIGA: Paroxysmal nocturnal hemoglobinuria (ORPHA:447, very rare)
- SDHB: Carney-Stratakis syndrome (ORPHA:97286, frequent); Gastrointestinal stromal tumor (ORPHA:44890, frequent); gastrointestinal stromal tumor (OMIM:606764)
- CRIPTO: Midline interhemispheric variant of holoprosencephaly (ORPHA:93926, frequent); Lobar holoprosencephaly (ORPHA:93924, occasional); Alobar holoprosencephaly (ORPHA:93925, frequent); 2 more
- EXT1: Multiple osteochondromas (ORPHA:321, very rare)
- HACD1: Congenital fiber-type disproportion myopathy (ORPHA:2020, frequent)
- RILPL1: oculopharyngodistal myopathy 4 (OMIM:619790, 8/10)
- DKK1: Arnold-Chiari malformation type I (ORPHA:268882, frequent)
- SON: ZTTK syndrome (ORPHA:500150, occasional)
- MAN2C1: congenital disorder of deglycosylation 2 (OMIM:619775, 1/5)
- HEXB: Sandhoff disease, juvenile form (ORPHA:309162, occasional); Sandhoff disease, adult form (ORPHA:309169, frequent)
- VARS1: neurodevelopmental disorder with microcephaly, seizures, and cortical atrophy (OMIM:617802, 1/2)
- MT-TK: Mitochondrial DNA-associated Leigh syndrome (ORPHA:255210, occasional)
- ALDH4A1: Hyperprolinemia type 2 (ORPHA:79101, occasional)
- ANG (angiogenin): Amyotrophic lateral sclerosis (ORPHA:803, frequent)
- REL: 2p15p16.1 microdeletion syndrome (ORPHA:261349, occasional)
- SDHA: Carney-Stratakis syndrome (ORPHA:97286, frequent); Gastrointestinal stromal tumor (ORPHA:44890, frequent)
- CRLF1: Idiopathic achalasia (ORPHA:930, very frequent)
- POLR3B (RNA polymerase III subunit B): leukodystrophy, hypomyelinating, 8, with or without oligodontia and/or hypogonadotropic hypogonadism (OMIM:614381, 1/4); leukodystrophy, hypomyelinating, 7, with or without oligodontia and/or hypogonadotropic hypogonadism (OMIM:607694, 7/19)
- HPRT1: Lesch-Nyhan syndrome (OMIM:300322)
- SDHD: Carney-Stratakis syndrome (ORPHA:97286, frequent)
- GUCY1A1: Moyamoya disease with early-onset achalasia (OMIM:615750, 1/9)
- TSEN54: pontocerebellar hypoplasia type 4 (OMIM:225753, 4/4); pontocerebellar hypoplasia type 2A (OMIM:277470, 30/32)
- NUP54: dystonia 37, early-onset, with striatal lesions (OMIM:620427, 3/3); Familial infantile bilateral striatal necrosis (ORPHA:225154, frequent)
- GRIN2D: developmental and epileptic encephalopathy, 46 (OMIM:617162, 1/2)
- KIAA0319L: Limited cutaneous systemic sclerosis (ORPHA:220402, frequent)
- MYH11: visceral myopathy 2 (OMIM:619350, 3/8)
- NDUFA9: mitochondrial complex I deficiency, nuclear type 26 (OMIM:618247)
- KCNK3: developmental delay with sleep apnea (OMIM:621402, 3/3)
- TARDBP: Frontotemporal dementia with motor neuron disease (ORPHA:275872, frequent); Juvenile amyotrophic lateral sclerosis (ORPHA:300605, occasional); Amyotrophic lateral sclerosis (ORPHA:803, frequent); 1 more
- EPRS1: leukodystrophy, hypomyelinating, 15 (OMIM:617951, 3/4)
- CNBP: Proximal myotonic myopathy (ORPHA:606, frequent)
- NTRK1: Hereditary sensory and autonomic neuropathy type 4 (ORPHA:642, occasional)
- SPG11: Autosomal recessive spastic paraplegia type 11 (ORPHA:2822, frequent); Juvenile amyotrophic lateral sclerosis (ORPHA:300605, occasional); hereditary spastic paraplegia 11 (OMIM:604360, 2/22)
- HNRNPA2B1: oculopharyngeal muscular dystrophy 2 (OMIM:620460, 9/9)
- EEFSEC: neurodevelopmental disorder with progressive spasticity and brain abnormalities (OMIM:621102, 1/1)
- MAP2K2: Neurofibromatosis-Noonan syndrome (ORPHA:638, frequent)
- IDH1: Maffucci syndrome (ORPHA:163634, occasional)
- MT-ND3: Mitochondrial DNA-associated Leigh syndrome (ORPHA:255210, occasional)
- PUS3: Severe growth deficiency-strabismus-extensive dermal melanocytosis-intellectual disability syndrome (ORPHA:488627, occasional)
- DDHD2: hereditary spastic paraplegia 54 (OMIM:615033, 6/12); Autosomal recessive spastic paraplegia type 54 (ORPHA:320380, frequent)
- CTSA: brain small vessel disease 6 with leukoencephalopathy (OMIM:621394, 1/1)
- TTC19: mitochondrial complex III deficiency nuclear type 2 (OMIM:615157, 1/4)
- FOXP2: 7q31 microdeletion syndrome (ORPHA:251061, occasional)
- SOX9: Isolated Pierre Robin sequence (ORPHA:718, occasional)
- EIF5A: Faundes-Banka syndrome (OMIM:619376, 1/7)
- ZFX: intellectual developmental disorder, X-linked, syndromic 37 (OMIM:301118, 1/18)
- YARS2: myopathy, lactic acidosis, and sideroblastic anemia 2 (OMIM:613561, 2/3)
- KAT6A: autosomal dominant intellectual disability-craniofacial anomalies-cardiac defects syndrome (OMIM:616268, 1/4)
- ALDH3A2: Sjögren-Larsson syndrome (ORPHA:816, very rare)
- COQ2: coenzyme Q10 deficiency, primary, 1 (OMIM:607426, 1/1)
- CASK: Early infantile developmental and epileptic encephalopathy (ORPHA:1934, frequent)
- JAG1: Charcot-Marie-Tooth disease, axonal, Type 2HH (OMIM:619574, 1/8)
- DNAJB6: DNAJB6-related limb-girdle muscular dystrophy D1 (ORPHA:34516, frequent); autosomal dominant limb-girdle muscular dystrophy type 1D (DNAJB6) (OMIM:603511)
- PHEX: X-linked hypophosphatemia (ORPHA:89936, occasional)
- POLR3A: Wiedemann-Rautenstrauch syndrome (OMIM:264090); Tremor-ataxia-central hypomyelination syndrome (ORPHA:447896, frequent); leukodystrophy, hypomyelinating, 7, with or without oligodontia and/or hypogonadotropic hypogonadism (OMIM:607694, 7/19)
- PRKCG: spinocerebellar ataxia type 14 (OMIM:605361)
- SNCA: autosomal dominant Parkinson disease 1 (OMIM:168601); Parkinsonian-pyramidal syndrome (ORPHA:171695, frequent); Hereditary late-onset Parkinson disease (ORPHA:411602, frequent)
- NEFL: Charcot-Marie-Tooth disease type 1F (OMIM:607734, 1/9)
- KLHL41: Intermediate nemaline myopathy (ORPHA:171433, frequent); Severe congenital nemaline myopathy (ORPHA:171430, frequent)
- SMC1A: Semilobar holoprosencephaly (ORPHA:220386, frequent)
- CRYAB: Alpha-B crystallin-related late-onset myopathy (ORPHA:399058, very frequent)
- MYL2: Congenital fiber-type disproportion myopathy (ORPHA:2020, frequent)
- GIGYF2: Hereditary late-onset Parkinson disease (ORPHA:411602, frequent)
- NOTCH3: CADASIL (ORPHA:136, occasional); autosomal recessive cerebral arteriopathy with subcortical infarcts and leukoencephalopathy 1 (OMIM:621295, 3/3)
- LRP12: amyotrophic lateral sclerosis type 28 (OMIM:620452, 3/10); oculopharyngodistal myopathy 1 (OMIM:164310, 40/54); Amyotrophic lateral sclerosis (ORPHA:803, frequent)
- DNAJC13 (DnaJ heat shock protein family (Hsp40) member C13): Hereditary late-onset Parkinson disease (ORPHA:411602, frequent)
- ACTB: developmental malformations-deafness-dystonia syndrome (OMIM:607371, 2/2); Developmental malformations-deafness-dystonia syndrome (ORPHA:79107, very frequent)
- RAB32: Parkinson disease 26, autosomal dominant, susceptibility to (OMIM:620923, 2/2)
- RNF170: spastic paraplegia 85, autosomal recessive (OMIM:619686, 2/9)
- GABRD: 1p36 deletion syndrome (ORPHA:1606, frequent)
- SORD: Juvenile amyotrophic lateral sclerosis (ORPHA:300605, occasional)
- IRF5 (interferon regulatory factor 5): Limited cutaneous systemic sclerosis (ORPHA:220402, frequent); Diffuse cutaneous systemic sclerosis (ORPHA:220393, frequent)
- HLA-DQA1: Idiopathic achalasia (ORPHA:930, very frequent)
- COL7A1: Autosomal recessive generalized dystrophic epidermolysis bullosa, severe form (ORPHA:79408, occasional); recessive dystrophic epidermolysis bullosa (OMIM:226600); Autosomal recessive generalized dystrophic epidermolysis bullosa, intermediate form (ORPHA:89842, frequent)
- LMNB1: Adult-onset autosomal dominant leukodystrophy (ORPHA:99027, occasional)
- XPR1: Bilateral striopallidodentate calcinosis (ORPHA:1980, occasional)
- VPS13A (vacuolar protein sorting 13 homolog A): VPS13A-related neurodegenerative disease (OMIM:200150, 1/1); Choreoacanthocytosis (ORPHA:2388, occasional)
- ATN1: congenital hypotonia, epilepsy, developmental delay, and digital anomalies (OMIM:618494, 4/8)
- CAVIN1: congenital generalized lipodystrophy type 4 (OMIM:613327)
- AR: Kennedy disease (OMIM:313200)
- SLC1A3: Alternating hemiplegia of childhood (ORPHA:2131, frequent)
- KCND3: spinocerebellar ataxia type 19/22 (OMIM:607346, 7/16)
- AMOTL1: craniofaciocardiohepatic syndrome (OMIM:621192, 1/1)
- KLHL40: Severe congenital nemaline myopathy (ORPHA:171430, frequent); nemaline myopathy 8 (OMIM:615348, 23/24)
- CARS2: Combined oxidative phosphorylation defect type 27 (ORPHA:477774, occasional)
- PLAA: neurodevelopmental disorder with progressive microcephaly, spasticity, and brain anomalies (OMIM:617527)
- TANGO2: Recurrent metabolic encephalomyopathic crises-rhabdomyolysis-cardiac arrhythmia-intellectual disability syndrome (ORPHA:480864, occasional)
- TBK1: Frontotemporal dementia with motor neuron disease (ORPHA:275872, frequent); Amyotrophic lateral sclerosis (ORPHA:803, frequent); frontotemporal dementia and/or amyotrophic lateral sclerosis 4 (OMIM:616439)
- CACNA1E: Early infantile developmental and epileptic encephalopathy (ORPHA:1934, frequent)
- NECTIN1: Cleft lip and alveolus (ORPHA:141291, occasional)
- DDC: Aromatic L-amino acid decarboxylase deficiency (ORPHA:35708, occasional)
- VRK1: pontocerebellar hypoplasia type 1A (OMIM:607596, 2/2)
- CMPK2: Bilateral striopallidodentate calcinosis (ORPHA:1980, occasional)
- NCAPG2: Khan-Khan-Katsanis syndrome (OMIM:618460, 1/2)
- DES: neurogenic scapuloperoneal syndrome Kaeser type (OMIM:181400, 2/15)
- FGFR3: Lacrimoauriculodentodigital syndrome (ORPHA:2363, very rare)
- TRAPPC6B: neurodevelopmental disorder with microcephaly, epilepsy, and brain atrophy (OMIM:617862, 1/6)
- NEK1: amyotrophic lateral sclerosis, susceptibility to, 24 (OMIM:617892, 2/3); Amyotrophic lateral sclerosis (ORPHA:803, frequent)
- SIX3: Midline interhemispheric variant of holoprosencephaly (ORPHA:93926, frequent); Lobar holoprosencephaly (ORPHA:93924, occasional); Alobar holoprosencephaly (ORPHA:93925, frequent); 2 more
- ANXA11: Amyotrophic lateral sclerosis (ORPHA:803, frequent); amyotrophic lateral sclerosis type 23 (OMIM:617839, 6/12)
- MRPS34: combined oxidative phosphorylation deficiency 32 (OMIM:617664, 3/5)
- TIMM8A: Mohr-Tranebjaerg syndrome (ORPHA:52368, occasional); deafness dystonia syndrome (OMIM:304700)
- SLC5A7: congenital myasthenic syndrome 20 (OMIM:617143, 4/5)
- LUZP1: 1p36 deletion syndrome (ORPHA:1606, frequent)
- EIF4A2: neurodevelopmental disorder with hypotonia and speech delay, with or without seizures (OMIM:620455, 5/5)
- CHRNE: congenital myasthenic syndrome 4C (OMIM:608931); congenital myasthenic syndrome 4A (OMIM:605809)
- ELFN1: Dursun-Ozgul neurodevelopmental syndrome (OMIM:621344, 1/1)
- HNRNPA1 (heterogeneous nuclear ribonucleoprotein A1): Amyotrophic lateral sclerosis (ORPHA:803, frequent)
- RRM2B: Mitochondrial neurogastrointestinal encephalomyopathy (ORPHA:298, very frequent); progressive external ophthalmoplegia with mitochondrial DNA deletions, autosomal dominant 5 (OMIM:613077, 4/7); Kearns-Sayre syndrome (ORPHA:480, occasional); 2 more
- HLA-DRB1: Limited cutaneous systemic sclerosis (ORPHA:220402, frequent); Diffuse cutaneous systemic sclerosis (ORPHA:220393, frequent)
- CDC73: Parathyroid carcinoma (ORPHA:143, frequent); Hyperparathyroidism-jaw tumor syndrome (ORPHA:99880, frequent)
- RFC4: Morimoto-Ryu-Malicdan neuromuscular syndrome (OMIM:621010, 1/1)
- FERMT1: Kindler epidermolysis bullosa (ORPHA:2908, frequent); Kindler syndrome (OMIM:173650, 6/11)
- PI4KA: Bilateral perisylvian polymicrogyria (ORPHA:98889, occasional); Gastrointestinal Defects and Immunodeficiency Syndrome 2 (OMIM:619708, 6/6)
- AOPEP: dystonia 31 (OMIM:619565, 1/5)
- VPS13C: autosomal recessive early-onset Parkinson disease 23 (OMIM:616840, 1/3)
- DONSON: Meier-Gorlin syndrome 10 (OMIM:621528, 1/1)
- TFG: Hereditary motor and sensory neuropathy, Okinawa type (ORPHA:90117, occasional)
- PDGFB: Bilateral striopallidodentate calcinosis (ORPHA:1980, occasional)
- SRD5A3: SRD5A3-congenital disorder of glycosylation (OMIM:612379, 2/7)
- APTX: coenzyme Q10 deficiency, primary, 1 (OMIM:607426, 1/1)
- GNAQ: Sturge-Weber syndrome (ORPHA:3205, occasional)
- REPS1 (RALBP1 associated Eps domain containing 1): neurodegeneration with brain iron accumulation 7 (OMIM:617916, 1/2)
- AMPD2: pontocerebellar hypoplasia type 9 (OMIM:615809, 7/8)
- ASCC3: intellectual developmental disorder, autosomal recessive 81 (OMIM:620700, 1/9)
- NSRP1: neurodevelopmental disorder with spasticity, seizures, and brain abnormalities (OMIM:620001, 4/6)
- ATP5F1A: mitochondrial complex V (ATP synthase) deficiency, nuclear type 4A (OMIM:620358, 1/3)
- SHH: Midline interhemispheric variant of holoprosencephaly (ORPHA:93926, frequent); Lobar holoprosencephaly (ORPHA:93924, occasional); Alobar holoprosencephaly (ORPHA:93925, frequent); 2 more
- GLI2: Midline interhemispheric variant of holoprosencephaly (ORPHA:93926, frequent); Lobar holoprosencephaly (ORPHA:93924, occasional); Alobar holoprosencephaly (ORPHA:93925, frequent); 2 more
- IARS2: Leigh syndrome (ORPHA:506, occasional)
- GDAP2: spinocerebellar ataxia, autosomal recessive 27 (OMIM:618369, 1/2)
- SNCAIP: late-onset Parkinson disease (OMIM:168600)
- PYGM: Glycogen storage disease due to muscle glycogen phosphorylase deficiency (ORPHA:368, very rare)
- VAMP1: myasthenic syndrome, congenital, 25, presynaptic (OMIM:618323); Autosomal dominant spastic ataxia type 1 (ORPHA:251282, frequent); spastic ataxia 1 (OMIM:108600)
- MYOT: Distal myotilinopathy (ORPHA:98911, occasional)
- SLC2A1: Alternating hemiplegia of childhood (ORPHA:2131, frequent)
- CHRNA1: myasthenic syndrome, congenital, 1B, fast-channel (OMIM:608930); myasthenic syndrome, congenital, 1A, slow-channel (OMIM:601462)
- SATB2: SATB2-associated syndrome due to a pathogenic variant (ORPHA:576283, occasional)
- MECR: dystonia, childhood-onset, with optic atrophy and basal ganglia abnormalities (OMIM:617282, 2/7); MEPAN syndrome (ORPHA:508093, occasional)
- FBXO28: developmental and epileptic encephalopathy 100 (OMIM:619777, 4/10)
- TRA2B: Ramond-Elliott neurodevelopmental syndrome (OMIM:621421, 1/11)
- RAB3A: Spinocerebellar ataxia 52 (OMIM:621535, 10/20)
- LBR: Reynolds syndrome (ORPHA:779, frequent)
- CAPRIN1 (cell cycle associated protein 1): neurodegeneration, childhood-onset, with cerebellar ataxia and cognitive decline (OMIM:620636, 1/2)
- TRAPPC12: early-onset progressive encephalopathy-hearing loss-pons hypoplasia-brain atrophy syndrome (OMIM:617669, 3/3); Early-onset progressive encephalopathy-hearing loss-pons hypoplasia-brain atrophy syndrome (ORPHA:500144, frequent)
- PNKP: Early infantile developmental and epileptic encephalopathy (ORPHA:1934, frequent)
- SPTLC1: Juvenile amyotrophic lateral sclerosis (ORPHA:300605, occasional)
- DCX: Lissencephaly type 1 due to doublecortin gene mutation (ORPHA:2148, occasional)
- PTCH1: Midline interhemispheric variant of holoprosencephaly (ORPHA:93926, frequent); Lobar holoprosencephaly (ORPHA:93924, occasional); Alobar holoprosencephaly (ORPHA:93925, frequent); 2 more

Identifier: HP:0002015
Synonyms: Difficulty swallowing; Poor swallowing; Swallowing difficulties; Swallowing difficulty
Parent terms: is a Abnormal nervous system physiology; is a Abnormal esophagus physiology
Child terms with annotated genes: Neuromuscular dysphagia (11); Pseudobulbar paralysis (23); Impaired oral bolus formation (2); Impaired oropharyngeal swallow response (16); Oral-pharyngeal dysphagia (51)
